sterol import
Nakaseomyces glabratus CBS 138, Gene Ontology annotations

The directed movement of a sterol into a cell or organelle. Sterols are steroids with one or more hydroxyl groups and a hydrocarbon side-chain in the molecule.

Identifier: GO:0035376
Synonyms: sterol influx; sterol uptake
Parent terms: is a sterol transport
Aspect: biological process
Evidence codes: IMP mutant phenotype

Genes annotated directly (2):
- TIR3 (Tir3p): acts upstream of or within, IMP PMID:25463012
- AUS1 (ATP-binding cassette sterol transporter AUS1): acts upstream of or within, IMP PMID:23475705; IMP PMID:23448689
